CTD Gene-Disease Associations
Organism: Homo sapiens
Source: Harmonizome
Disease-gene interactions from manually curated literature

## Microcephaly, Primary Autosomal Recessive, 6
Genes: CPAP

## Retinitis Pigmentosa, X-Linked, And Sinorespiratory Infections, With Or Without Deafness
Genes: RPGR

## Premature Ovarian Failure 3
Genes: FOXL2

## Laryngeal Diseases
Genes: SLC22A2

## Noninsulin-dependent diabetes mellitus with deafness
Genes: MT-TL1

## Purine-Pyrimidine Metabolism, Inborn Errors
Genes: DPYD

## Nonmedullary thyroid carcinoma, with or without cell oxyphilia
Genes: TCO

## Retinal Cone Dystrophy 1
Genes: RCD1

## Renal hypouricemia
Genes: SLC22A12, SLC2A9

## THROMBOCYTOPENIA 2
Genes: MASTL

## COMPLEMENT COMPONENT C1r/C1s DEFICIENCY
Genes: C1R

## Myopia 15
Genes: MYP15

## NEURODEGENERATION WITH BRAIN IRON ACCUMULATION 2A
Genes: PLA2G6

## Encephalopathy, Neonatal Severe, Due To Mecp2 Mutations
Genes: MECP2

## Heart Rupture, Post-Infarction
Genes: PLAU

## Myopathy, Early-Onset, with Fatal Cardiomyopathy
Genes: TTN

## Cardiomyopathy, Dilated, 1q
Genes: CMD1Q

## BESTROPHINOPATHY, AUTOSOMAL RECESSIVE
Genes: BEST1

## Lymphatic Abnormalities
Genes: HOXA3

## Microphthalmia, Isolated, with Cataract 1
Genes: MCOPCT1

## Deafness, Autosomal Dominant 49
Genes: DFNA49

## Spastic paraplegia 19, autosomal dominant
Genes: SPG19

## Ellis-Van Creveld Syndrome
OMIM mapping confirmed by DO. [SN]. (Human Disease Ontology, DOID_12714)
Genes: EVC2, EVC

## Pneumonia, Aspiration
Genes: NOS2

## Slowed Nerve Conduction Velocity, Autosomal Dominant
Genes: ARHGEF10

## Spastic Paraplegia 18, Autosomal Recessive
Genes: ERLIN2

## Tuberculosis, Pulmonary
Genes: CCL2, CD209

## Charcot-Marie-Tooth disease, Type 4C
Charcot-Marie-Tooth disease, type 4C (CMT4C) is a demyelinating CMT peripheral sensorimotor polyneuropathy with early-onset scoliosis or kyphoscoliosis. (Orphanet Rare Disease Ontology, Orphanet_99949)
Genes: SH3TC2

## Congenital Disorder Of Glycosylation, Type In
Genes: RFT1

## Deafness, Autosomal Recessive 79
Genes: TPRN

